Organism: Homo sapiens
Source: HGNC gene groups

Members (3):
- ABCF1
- ABCF2
- ABCF3

Gene group: ATP binding cassette subfamily F (ABCF)
References: PMID:8894702.
Identifier: HGNC group 810
Parent terms: subgroup of ATP binding cassette transporters (ABC)
